Organism: Homo sapiens
Source: miEAA, GO Annotations indirect mature

microRNAs (56):
hsa-miR-3145-5p hsa-miR-141-3p hsa-miR-3116 hsa-let-7i-5p hsa-miR-4735-5p hsa-miR-6859-5p hsa-miR-4496 hsa-miR-661 hsa-miR-6872-3p hsa-miR-4775 hsa-miR-590-3p hsa-miR-4261 hsa-let-7b-5p hsa-miR-508-5p hsa-miR-200a-3p hsa-miR-6831-5p hsa-miR-552-5p hsa-miR-30a-5p hsa-let-7c-5p hsa-miR-4756-5p hsa-miR-3125 hsa-miR-1321 hsa-miR-4458 hsa-miR-6086 hsa-miR-26b-5p
hsa-miR-4739 hsa-miR-1294 hsa-miR-6892-5p hsa-miR-375-3p hsa-miR-4710 hsa-miR-379-5p hsa-miR-377-5p hsa-let-7g-5p hsa-miR-98-5p hsa-miR-7106-5p hsa-miR-202-3p hsa-miR-3916 hsa-miR-4794 hsa-miR-302c-5p hsa-let-7e-5p hsa-miR-4500 hsa-miR-6880-5p hsa-let-7f-5p hsa-miR-7855-5p hsa-miR-664a-5p hsa-miR-6077 hsa-miR-3529-5p hsa-miR-381-5p hsa-miR-766-5p hsa-miR-494-3p
hsa-let-7a-5p hsa-let-7d-5p hsa-miR-3927-3p hsa-miR-193b-3p hsa-miR-4475 hsa-miR-5708

microRNA set: regulation of peroxisome size (GO:0044375)
